# bifida

Organism: Homo sapiens
Source: Harmonizome dataset GeneRIF Biological Term Annotations
Set type: biological term
Association: gene-biological term associations from literature-supported statements describing functions of genes
Measurement: association by literature curation

Genes (36):
- APOB (apolipoprotein B)
- APOE (apolipoprotein E)
- BMP4 (bone morphogenetic protein 4)
- BRCA1 (BRCA1 DNA repair associated)
- CELSR1 (cadherin EGF LAG seven-pass G-type receptor 1)
- CFL1 (cofilin 1)
- CHKA (choline kinase alpha)
- CUBN (cubilin)
- CYP26A1 (cytochrome P450 family 26 subfamily A member 1)
- DHFR (dihydrofolate reductase)
- FOLH1 (folate hydrolase 1)
- HK1 (hexokinase 1)
- ITPK1 (inositol-tetrakisphosphate 1-kinase)
- LEPR (leptin receptor)
- MTHFD1 (methylenetetrahydrofolate dehydrogenase, cyclohydrolase and formyltetrahydrofolate synthetase 1)
- MTHFR (methylenetetrahydrofolate reductase)
- MTR (5-methyltetrahydrofolate-homocysteine methyltransferase)
- MTRR (5-methyltetrahydrofolate-homocysteine methyltransferase reductase)
- NAT1 (N-acetyltransferase 1)
- NNMT (nicotinamide N-methyltransferase)
- NOS3 (nitric oxide synthase 3)
- PAX3 (paired box 3)
- PCMT1 (protein-L-isoaspartate (D-aspartate) O-methyltransferase)
- PCYT1A (phosphate cytidylyltransferase 1A, choline)
- PDGFRA (platelet derived growth factor receptor alpha)
- PON1 (paraoxonase 1)
- PRKCA (protein kinase C alpha)
- PRKCB (protein kinase C beta)
- PTCH1 (patched 1)
- SCRIB (scribble planar cell polarity protein)
- SLC19A1 (solute carrier family 19 member 1)
- SLC2A1 (solute carrier family 2 member 1)
- TBXT (T-box transcription factor T)
- TRDMT1 (tRNA aspartic acid methyltransferase 1)
- TXN2 (thioredoxin 2)
- UCP2 (uncoupling protein 2)
